# chitin binding

Organism: Saccharomyces cerevisiae S288C
Source: Gene Ontology annotations
Aspect: molecular function
Evidence codes: IEA electronic annotation

Binding to chitin, a linear polysaccharide consisting of beta-(1->4)-linked N-acetyl-D-glucosamine residues.

Genes annotated directly (2):
- CTS1 (chitinase): enables, IEA
- CTS2 (putative chitinase): enables, IEA

Identifier: GO:0008061
Parent terms: is a carbohydrate derivative binding
